sensory perception of temperature stimulus
Homo sapiens, Gene Ontology annotations

The series of events required for an organism to receive a sensory temperature stimulus, convert it to a molecular signal, and recognize and characterize the signal. This is a neurological process.

Identifier: GO:0050951
Synonyms: sensory perception of thermal stimulus
Parent terms: is a sensory perception
Child terms with annotated genes: thermoception (6); detection of temperature stimulus involved in sensory perception (18)
Aspect: biological process
Evidence codes: IEA electronic annotation; ISS sequence or structural similarity

Genes annotated directly (3):
- HTR2A (5-hydroxytryptamine receptor 2A): involved in, IEA
- KCNK4 (potassium two pore domain channel subfamily K member 4): involved in, ISS
- OPRK1 (opioid receptor kappa 1): involved in, IEA

Further genes annotated to more specific terms (21):
ADORA1, ADRA2A, ANO1, CARTPT, CXCL12, EPHB1, GRIK2, GRM5, MMP24, NTRK1, NTSR1, PRDM12, SCN10A, SCN11A, SCN9A, SCRN3, TAC1, TAC4, TRPA1, TRPM8, TRPV1
